# fatty acid elongation, saturated fatty acid (GO:0019367)

Organism: Caenorhabditis elegans
Source: WormEnrichr library GO Biological Process 2018
Set type: genes annotated to a Gene Ontology biological process

Genes (9):
- elo-6 (Long chain fatty acid elongase 6)
- elo-1 (Long chain fatty acid elongase 1)
- elo-5 (Long chain fatty acid elongase 5)
- elo-4 (Putative fatty acid elongase 4)
- elo-8 (Elongation of very long chain fatty acids protein;Very-long-chain 3-oxoacyl-CoA synthase)
- elo-2 (Long chain fatty acid elongase 2)
- elo-3 (Putative fatty acid elongase 3)
- elo-7 (Elongation of very long chain fatty acids protein)
- elo-9 (Elongation of very long chain fatty acids protein)
